# hexim2

Organism: Homo sapiens
Source: Harmonizome dataset GeneRIF Biological Term Annotations
Set type: biological term
Association: gene-biological term associations from literature-supported statements describing functions of genes
Measurement: association by literature curation

hexamethylene bis-acetamide inducible 2. This gene encodes a member of the HEXIM family of proteins. This protein is a component of the 7SK small nuclear ribonucleoprotein. This protein has been found to negatively regulate the kinase activity of the cyclin-dependent kinase P-TEFb, which phosphorylates multiple target proteins to promote transcriptional elongation. This gene is located approximately 7 kb downstream from related family member HEXIM1 on chromosome 17. Alternative splicing results in multiple transcript variants. [provided by RefSeq, Jan 2015] (NCBI Entrez Gene Database, 124790)

Genes (6):
- CCNT1 (cyclin T1)
- CCNT2 (cyclin T2)
- CDK9 (cyclin dependent kinase 9)
- HEXIM1 (HEXIM P-TEFb complex subunit 1)
- HEXIM2 (HEXIM P-TEFb complex subunit 2)
- RN7SK (RNA component of 7SK nuclear ribonucleoprotein)
